Transcription factor: Foxo1 (forkhead box O1)
Species: Mus musculus
Database: DoRothEA
Confidence scale: A (highest, curated) to E (lowest, predicted from motifs or co-expression)

Confidence A, negative mode of regulation (9):
- Ccnb1 (cyclin B1)
- Ccnb2 (cyclin B2)
- Ccnd1 (cyclin D1)
- Ccnd2 (cyclin D2)
- Cnr1 (cannabinoid receptor 1)
- Dusp4 (dual specificity phosphatase 4)
- Mcm5 (minichromosome maintenance complex component 5)
- Timp3 (tissue inhibitor of metalloproteinase 3)
- Txnip (thioredoxin interacting protein)

Confidence A, positive mode of regulation (34):
Cdkn1b, Trim63, Daam1, Angpt2, Dapk1, Pdk4, Pparg, G6pc1, Cdkn2d, Pck1, Tnfsf10, Klf2, Cnot8, Agrp, Nos3, Rag1, Abcb1b, Eif4ebp1, Rps6ka3, Cdkn1c, Bcl2l11, Scp2, Igfbp1, Ccng2, Prl,
Il1b, Tmem47, Cav1, Pck2, Sell, Cdkn2b, Cdkn1a, Selenop, Abcb1a
